lung alveolus development
Mus musculus, Gene Ontology annotations

The process whose specific outcome is the progression of the alveolus over time, from its formation to the mature structure. The alveolus is a sac for holding air in the lungs; formed by the terminal dilation of air passageways.

Identifier: GO:0048286
Synonyms: alveolarization; alveologenesis
Parent terms: is a animal gross anatomical part developmental process; part of lung development
Child terms with annotated genes: lung saccule development (13)
Aspect: biological process
Evidence codes: IDA direct assay; IEA electronic annotation; IGI genetic interaction; IMP mutant phenotype; ISO sequence orthology; ISS sequence or structural similarity

Genes annotated directly (61):
- Fgf10 (fibroblast growth factor 10): acts upstream of or within, IGI with Fgfr2 PMID:16989802; IMP (results in development of alveolar septum) PMID:17560563
- Pkdcc (protein kinase domain containing, cytoplasmic): involved in, IMP PMID:19465597
- Ace (angiotensin I converting enzyme): involved in, ISO
- Foxp2 (forkhead box P2): acts upstream of or within, IMP (results in development of lung) PMID:17428829; IMP (results in development of alveolar system) PMID:17428829
- Hopx (HOP homeobox): acts upstream of or within, IMP (results in development of lung alveolus) PMID:16510470
- Tmtc3 (transmembrane and tetratricopeptide repeat containing 3): acts upstream of or within, IMP PMID:21956870
- Hs6st1 (heparan sulfate 6-O-sulfotransferase 1): acts upstream of or within, IMP (results in development of lung alveolus) PMID:17405882
- Tmem38b (transmembrane protein 38B): acts upstream of or within, IMP PMID:19515693
- Selenon (selenoprotein N): acts upstream of or within, IMP PMID:23325319
- Cldn18 (claudin 18): involved in, IMP PMID:24787463
- Edn2 (endothelin 2): acts upstream of or within, IMP PMID:23676500
- Man2a1 (mannosidase 2, alpha 1): acts upstream of or within, IGI with Man2a2 (results in development of lung) PMID:16754854
- Fosl2 (fos-like antigen 2): acts upstream of or within, IMP PMID:28818870
- Tgfb1 (transforming growth factor, beta 1): acts upstream of or within, IDA PMID:12634787
- Tgfb3 (transforming growth factor, beta 3): involved in, IMP PMID:7493022
- Sftpd (surfactant associated protein D): involved in, ISS; IEA; ISO
- Igf1 (insulin-like growth factor 1): acts upstream of or within, IGI with Lif (results in development of lung) PMID:16691571; IGI with Lif (results in development of left lung alveolus) PMID:16691571; IGI with Lif (results in development of right lung accessory lobe alveolus) PMID:16691571; IMP (results in development of lung) PMID:16691571; 2 more
- Mapk8ip3 (mitogen-activated protein kinase 8 interacting protein 3): acts upstream of or within, IMP (results in development of left lung alveolar system) PMID:18324732
- Flt4 (FMS-like tyrosine kinase 4): acts upstream of or within, IMP PMID:24733830 | involved in, IEA
- Bmpr2 (bone morphogenetic protein receptor type 2): involved in, IMP PMID:18552156
- Vegfa (vascular endothelial growth factor A): involved in, ISO
- Hoxa5 (homeobox A5): acts upstream of or within, IMP (results in development of alveolar septum) PMID:15295088; IMP (results in development of lung alveolus) PMID:17003488
- Bloc1s6 (biogenesis of lysosomal organelles complex-1, subunit 6, pallidin): acts upstream of or within, IMP PMID:16439805; IMP PMID:19381131 | involved in, IMP PMID:16439805
- Nkiras2 (NFKB inhibitor interacting Ras-like protein 2): acts upstream of or within, IGI with Nkiras1 PMID:25220458
- Atxn1 (ataxin 1): acts upstream of or within, IGI with Cic PMID:22014525; IGI with Atxn1l PMID:22014525
- Sox2 (SRY (sex determining region Y)-box 2): acts upstream of or within, IDA PMID:18374910
- Igfbp5 (insulin-like growth factor binding protein 5): involved in, IMP PMID:15010534
- Psen2 (presenilin 2): acts upstream of or within, IMP PMID:10518543
- Atxn1l (ataxin 1-like): acts upstream of or within, IGI with Atxn1 PMID:22014525; IGI with Cic PMID:22014525; IMP PMID:22014525
- Nkiras1 (NFKB inhibitor interacting Ras-like protein 1): acts upstream of or within, IGI with Nkiras2 PMID:25220458
- Lif (leukemia inhibitory factor): acts upstream of or within, IGI with Igf1 (results in development of lung) PMID:16691571; IGI with Igf1 (results in development of left lung alveolus) PMID:16691571; IGI with Igf1 (results in development of right lung accessory lobe alveolus) PMID:16691571
- Errfi1 (ERBB receptor feedback inhibitor 1): involved in, IMP PMID:19710174
- Tcf21 (transcription factor 21): acts upstream of or within, IMP PMID:10572052
- Gh (growth hormone): involved in, ISO; IEA
- Pgr (progesterone receptor): acts upstream of or within, IMP PMID:24190884
- Kdr (kinase insert domain protein receptor): acts upstream of or within, IMP (results in development of lung) PMID:12053176 | involved in, IEA
- Ltbp3 (latent transforming growth factor beta binding protein 3): involved in, IEA
- Pdgfa (platelet derived growth factor, alpha): acts upstream of or within, IMP (results in development of alveolar septum) PMID:11803579; IMP PMID:23938297 | involved in, IMP PMID:23938297; IMP PMID:9374392
- Itgb6 (integrin beta 6): acts upstream of or within, IDA PMID:12634787; IMP PMID:12634787
- Tns3 (tensin 3): acts upstream of or within, IMP (results in development of alveolar septum) PMID:15733665
- Rc3h2 (ring finger and CCCH-type zinc finger domains 2): acts upstream of or within, IMP PMID:23583643
- Smpd3 (sphingomyelin phosphodiesterase 3, neutral): acts upstream of or within, IMP PMID:22945695
- Zfp157 (zinc finger protein 157): acts upstream of or within, IMP PMID:22588720
- Foxf1 (forkhead box F1): acts upstream of or within, IMP (results in development of left lung alveolar system) PMID:11493558; IMP (results in development of right lung caudal lobe alveolar system) PMID:11493558
- Stk40 (serine/threonine kinase 40): acts upstream of or within, IMP PMID:23293024
- Fgfr2 (fibroblast growth factor receptor 2): acts upstream of or within, IGI with Fgf10 PMID:16989802; IMP (results in development of alveolar system) PMID:16989802
- Col6a1 (collagen, type VI, alpha 1): acts upstream of or within, IMP PMID:31837950
- Cic (capicua transcriptional repressor): acts upstream of or within, IGI with Atxn1 PMID:22014525; IGI with Atxn1l PMID:22014525; IMP PMID:22014525
- Bmp4 (bone morphogenetic protein 4): acts upstream of or within, ISO PMID:8674409
- Abca12 (ATP-binding cassette, sub-family A member 12): acts upstream of or within, IMP (results in development of alveolar system) PMID:18632686
- Ada (adenosine deaminase): acts upstream of or within, IMP (results in development of lung alveolus) PMID:10899903
- Fbn1 (fibrillin 1): acts upstream of or within, IMP PMID:16439805 | involved in, IMP PMID:16439805; IEA
- Phf14 (PHD finger protein 14): acts upstream of or within, IMP (results in development of lung) PMID:22730381
- Stra6 (stimulated by retinoic acid gene 6): involved in, ISO
- Slc7a11 (solute carrier family 7 (cationic amino acid transporter, y+ system), member 11): acts upstream of or within, IMP PMID:23085521
- Man1a2 (mannosidase, alpha, class 1A, member 2): acts upstream of or within, IMP (results in development of alveolar septum) PMID:17121831
- Mmp12 (matrix metallopeptidase 12): acts upstream of or within, IMP PMID:12634787
- Myocd (myocardin): acts upstream of or within, IMP (results in development of alveolus smooth muscle) PMID:21357509
- Pthlh (parathyroid hormone-like peptide): acts upstream of or within, IMP (results in development of lung) PMID:15162506
- Pdpn (podoplanin): acts upstream of or within, IMP (results in development of left lung alveolar system) PMID:16869965
- Atp7a (ATPase, copper transporting, alpha polypeptide): acts upstream of or within, IMP (results in development of lung alveolus) PMID:937819

Further genes annotated to more specific terms (9):
Asxl1 Creb1 Fgfr3 Fgfr4 Foxa1 Gata6 Nkx2-1 Ptges3 Tnrc6c
